Shortening of all middle phalanges of the fingers
Homo sapiens, Human Phenotype Ontology gene annotations

Short, hypoplastic middle phalanx of finger, affecting all fingers.

Identifier: HP:0006110
Parent terms: is a Short middle phalanx of finger

Genes with this phenotype in their diseases (7):
- HOXA13 (homeobox A13): hand-foot-genital syndrome (OMIM:140000); Hand-foot-genital syndrome (ORPHA:2438, very frequent)
- GDF5 (growth differentiation factor 5): acromesomelic dysplasia, Hunter-Thompson type (OMIM:201250)
- PHF6 (PHD finger protein 6): Borjeson-Forssman-Lehmann syndrome (OMIM:301900)
- COL2A1 (collagen type II alpha 1 chain): spondyloperipheral dysplasia (OMIM:271700, 1/1)
- EIF2AK3 (eukaryotic translation initiation factor 2 alpha kinase 3): Wolcott-Rallison syndrome (OMIM:226980)
- FGFR2 (fibroblast growth factor receptor 2): Pfeiffer syndrome (OMIM:101600)
- FGFR1 (fibroblast growth factor receptor 1): Pfeiffer syndrome (OMIM:101600)
